Disease: Congenital cytomegalovirus infection
Species: Homo sapiens
Database: DisGeNET, all sources
UMLS: C0158945
Class: Disease or Syndrome

Score below 0.1, mostly text-mined (29):
GJB2, TLR2, TNF, LRP2, TLR4, RNASET2, MCF2L, TLR9, DYRK1A, GPT, IL1B, ITGB2, KMT2A, NDUFS4, NHS, SLC26A4, TRBV20OR9-2, TYRP1, CXCR4, DYRK1B, GJB6, KLRK1, ERVW-1, RMND1, ERVK-6,
MIR183, MIR210, KLRC4-KLRK1, ERVK-20
